Phenotype: myocardial fiber disarray
Species: Mus musculus
Database: Mouse Genome Informatics, Mammalian Phenotype annotations of single-gene genotypes
Description: loss of the normal parallel alignment of cardiac myocytes, whereby adjacent myocytes are arranged obliquely or perpendicularly to each other around foci of interstitial collagen (plexiform fibrosis) in a pinwheel or herringbone pattern; disarray is characterized by regions of architectural disorganization of hypertrophied myocytes and distinct nuclear changes
Identifier: MP:0031131
Synonyms: adult cardiomyocyte disarray; cardiac myocyte disarray; myocardial cell disarray; myocardial fibre disarray
Parent terms: is a abnormal myocardial fiber morphology; is a disorganized myocardium

Genes whose perturbation gives this phenotype (16):
- Aars1 (alanyl-tRNA synthetase 1): Aars1<sti>/Aars1<tm1Slac> PMID:25422440
- Abl1 (Abl proto-oncogene 1, non-receptor tyrosine kinase): Abl1<tm1Mlg>/Abl1<tm1Mlg> PMID:20080568
- Actc1 (actin, alpha, cardiac muscle 1): Actc1<tm1Jll>/Actc1<tm1Jll> PMID:9114002
- Cav1 (caveolin 1, caveolae protein): Cav1<tm1Mls>/Cav1<tm1Mls> PMID:14690422
- Cav3 (caveolin 3): Cav3<tm1Ncnp>/Cav3<tm1Ncnp> PMID:19535499
- Cmtm3 (CKLF-like MARVEL transmembrane domain containing 3): Cmtm3<em1Wlh>/Cmtm3<em1Wlh> PMID:37229825
- Csrp3 (cysteine and glycine-rich protein 3): Csrp3<tm1.1Rkn>/Csrp3<tm1.1Rkn> PMID:20044516
- Dmd (dystrophin, muscular dystrophy): Dmd<mdx>/Dmd<mdx> PMID:19535499
- Fam120b (family with sequence similarity 120, member B): Fam120b<em1Qqlg>/Fam120b<em1Qqlg> PMID:34339838
- Foxm1 (forkhead box M1): Foxm1<tm1Cle>/Foxm1<tm1Cle> PMID:9843684
- Hey2 (hairy/enhancer-of-split related with YRPW motif 2): Hey2<tm1Gess>/Hey2<tm1Gess> PMID:12372253
- Morf4l1 (mortality factor 4 like 1): Morf4l1<tm1Kto>/Morf4l1<tm1Kto> PMID:15798182
- Mybpc3 (myosin binding protein C, cardiac): Mybpc3<tm1Jse>/Mybpc3<tm1Jse> PMID:10545522; Mybpc3<tm1Rmos>/Mybpc3<tm1Rmos> PMID:11909824
- Myh6 (myosin, heavy polypeptide 6, cardiac muscle, alpha): Myh6<tm1Jse>/Myh6<+> PMID:15001446; Myh6<tm1Jse>/Myh6<tm1Jse> PMID:9884344; Myh6<tm2Jse>/Myh6<+> PMID:15001446; 5 more
- Pdgfrb (platelet derived growth factor receptor, beta polypeptide): Pdgfrb<tm1Sor>/Pdgfrb<tm5Sor> PMID:11239463
- Tnnc1 (troponin C, cardiac/slow skeletal): Tnnc1<tm1.1Jrpi>/Tnnc1<tm1.1Jrpi> PMID:26304555
